Perry syndrome
Homo sapiens, Enrichr library Rare Diseases AutoRIF ARCHS4 Predictions

Set type: genes associated with a disease
Resource: https://amp.pharm.mssm.edu/geneshot/

Genes (200):
ABCA2, ABR, ADAM11, ADCY1, ADGRB2, AGAP2, AK5, APBA1, APBA2, APBB1, APLP1, ARNT2, ASPNAT, ATP1A3, ATP2B2, ATP2B3, ATP6V0A1, ATP6V0E2, B3GAT1, BRSK1, BSN, CA11, CABP1, CADM3, CALM1,
CALM3, CALY, CAMK2A, CAMK2B, CAMKK2, CBX7, CCK, CDK5R2, CELF3, CEND1, CHD5, CHN1, CHRM1, CLCN4, CLIP3, CLSTN3, CNTNAP1, CPLX1, CPLX2, CPNE6, DIRAS1, DIRAS2, DLG4, DLGAP1, DNAJB2,
DNAJC6, DNM1, DOCK3, ENO2, EPB41L1, FAIM2, FAM131B, FAM163B, FAM168A, FBXL16, GABARAPL1, GABBR1, GABRA1, GABRD, GALNT17, GAS7, GDI1, GNAO1, GRIN1, HCN2, HPCA, HPCAL4, IDS, IQSEC3, JPH3,
JPH4, KCNA2, KCNC1, KCNC2, KCNH3, KCNJ4, KCNJ9, KCNQ2, KCNS1, KCNT1, KIAA0513, KIF1A, KIF3C, KIF5A, KLC1, LGI3, LMTK3, LYNX1, MAP1A, MAP2, MAPK8IP1, MAPK8IP2, MAPRE3, MTURN, MYO5A,
NAP1L2, NAP1L5, NAPB, NCDN, NCS1, NDFIP1, NDRG2, NDRG4, NFASC, NGEF, NMNAT2, NPTX1, NPTXR, NRGN, NRXN2, NSG2, NYAP1, OLFM1, PACSIN1, PAQR6, PCDHGC5, PDZD4, PHF24, PHYHIP, PIANP,
PNMA2, PNMA8B, PPFIA3, PPFIA4, PPP2R2C, PPP2R5B, PPP3R1, PREPL, PRKAR1B, PRRT2, PSD, PTPN5, RAB3A, RAB6B, RASGRF1, RBFOX1, RIMS3, RP5-1187M17.10, RPH3A, RTN1, RTN3, RUNDC3A, SCAMP5, SCN2A, SEPTIN3,
SEPTIN4, SEPTIN5, SERINC1, SIRPA, SLC12A5, SLC17A7, SLC1A2, SLC22A17, SLC6A1, SLC6A17, SLC6A7, SLC8A2, SNAP25, SNAP91, SNCB, SNPH, SPTAN1, SPTBN4, STMN3, STX1A, STX1B, STXBP1, SULT4A1, SV2A, SV2B,
SYN1, SYN2, SYNGR1, SYNPR, SYP, SYT1, SYT11, THRA, TMEM130, TMEM151A, TMEM151B, TMEM59L, TMOD2, TOLLIP, TPPP, TSPAN7, TUBB2A, TUBB4A, UNC13A, UNC5A, VAMP2, VSNL1, WBP2, YWHAG, YWHAH
